3-alpha-hydroxy-5-alpha-androstane-17-one 3-D-glucuronide
Homo sapiens, Harmonizome dataset HMDB Metabolites of Enzymes

Link: http://www.hmdb.ca/metabolites/HMDB10365
Set type: metabolite
Association: protein-metabolite associations by manual literature curation
Measurement: association by literature curation

Genes (19):
UGT1A1 UGT2A1 UGT1A6 UGT2B15 UGT2B4 UGT2B11 GUSB UGT2B7 UGT1A10 UGT2B17 UGT1A3 UGT2A3 UGT1A7 UGT1A8 UGT1A9 UGT2B10 UGT1A4 UGT2B28 UGT1A5
